Organism: Homo sapiens
Source: Harmonizome dataset CTD Gene-Chemical Interactions
Set type: chemical
Association: gene-chemical associations by manual literature curation
Measurement: association by literature curation

Genes (36):
APP, CAT, CYP2C8, DIO1, DIO2, DIO3, DUOX1, DUOX2, GH1, GPD2, GPX1, GSR, MAPK1, MAPK3, NCOR1, NCOR2, NR1I2, NR1I3, ODC1, PCNA, PTGS2, SERPINA7, SIRT1, SLC5A5, SOD1,
SOD2, SULT1A1, SULT1A3, SULT4A1, THRA, THRB, TP53, TSHB, TSHR, TTR, UGT1A9

Gene list: Thyroxine
An iodothyronine compound having iodo substituents at the 3-, 3'-, 5- and 5'-positions. (Chemical Entities of Biological Interest Ontology, CHEBI_30660)
Link: http://ctdbase.org/detail.go?type=chem&acc=D013974
